GO0043996 histone acetyltransferase activity h4 k8 specific
Homo sapiens, miEAA, miRWalk GO mature

microRNAs (29):
- hsa-miR-23a-3p
- hsa-miR-30c-5p
- hsa-miR-193b-3p
- hsa-miR-106b-5p
- hsa-miR-320a-3p
- hsa-miR-197-3p
- hsa-miR-148a-3p
- hsa-miR-124-3p
- hsa-miR-183-5p
- hsa-miR-671-5p
- hsa-miR-484
- hsa-miR-125a-5p
- hsa-miR-26b-5p
- hsa-miR-21-5p
- hsa-miR-93-3p
- hsa-miR-26a-5p
- hsa-miR-130b-3p
- hsa-let-7b-5p
- hsa-miR-324-3p
- hsa-miR-149-5p
- hsa-miR-92a-3p
- hsa-miR-1296-5p
- hsa-miR-23b-3p
- hsa-miR-17-5p
- hsa-miR-34a-5p
- hsa-miR-222-3p
- hsa-miR-615-3p
- hsa-miR-16-5p
- hsa-miR-877-3p
